Organism: Drosophila melanogaster
Source: FlyEnrichr library GO Biological Process 2018
Set type: genes annotated to a Gene Ontology biological process

Genes (12):
Catsup foi Zip42C Zip48C Zip88E Zip89B Zip99C ZnT33D ZnT35C ZnT41F ZnT63C ZnT77C

Gene set: zinc II ion transport (GO:0006829)
